Organism: Homo sapiens
Source: ChEA3 tissue library, upper GI
Content: genes co-expressed with the factor in samples of this tissue

Co-expressed genes (300):
RP11-414C16.1, RPS20P23, RP11-369K17.2, RP11-543F8.3, RP11-745I13.1, OR5AK4P, GNAT3, PABPC1P5, GRK1, PCMTD1P3, AC140725.7, Z95704.3, GSTA12P, EIF4A2P5, OR4C14P, CUX2P1, OR9H1, NDUFA12P1, OR5AQ1P, RP11-536C10.26, RP11-195C7.3, PRAMEF11, RP11-108K3.5, RP11-529O20.2, PPP1R26P4,
MTCO2P23, VN1R93P, RP11-678G14.6, MTND6P7, PRDX4P1, ZNF736P1Y, RPL36AP55, CARS1P2, AC006028.11, RP5-1046G13.2, ASB10, RP5-837O21.2, OR2G3, RP11-3K24.2, TRIM77, RP11-533K11.1, RP11-98D18.7, OR2G1P, TTC39CP1, RP11-490P13.2, ATP5MC1P3, RAD23BP3, PATE3, FGF4, AC004854.5,
STSP1, IL2, RNASE9, RP11-377H23.1, RP11-325K19.6, BTF3P14, MTNR1B, RP5-933K21.2, AC010468.3, MTND6P15, HMGN1P32, RP11-415H23.4, PDCD5P1, KCNJ18, HSPE1P19, PAICSP3, WIZP1, RP11-169D4.3, SLC17A6, RP11-295H24.3, FRG2IP, CRIPTOP4, RP11-81A1.8, RP11-572H4.1, RP11-366M4.6,
SLC25A1P4, BRDTP1, RP11-1017G21.3, RP11-122L4.2, BAK1P1, SALL4P7, AC062016.3, RP11-126O22.8, YY1P1, CTD-2533K21.2, IGHVII-26-2, CDY5P, CDY9P, CASKP1, RPL39P29, PHB1P11, RP11-74K11.1, RP1-199H16.6, SPINT3, RP11-64C12.9, OR10T1P, KCNJ1, RP11-1079J22.1, HMGB3P26, MAPRE1P1,
CTD-2151L9.2, OR4K5, RP11-118H4.3, USP17L24, USP17L25, USP17L26, ADIPOR1P2, RP11-338L22.3, NDUFB4P12, RPL23AP76, RP11-291C6.1, RP11-142I2.1, SNRPGP5, DEFA10P, IGHV3-16, RP11-561G1.3, RP3-399J4.1, ZNF885P, CEACAMP6, ZNF705D, R3HDM2P1, C16orf90, CHRNA9, PRUNE1P1, SKP1P3,
RP11-151M7.1, RP11-146F11.3, ZNF736P3Y, RBM43P1, OR6C65, RP11-173A8.2, ADAM20P2, RPS16P5, CTD-2553L13.7, FAM231B, EEF1DP5, OTOL1, RP11-388M20.7, USP9YP25, LYPLA1P1, DAO, TRGJP1, ATP5MC1P8, RPEP5, RP11-374I15.1, VN1R53P, MTND1P18, AC067940.1, RP11-211N8.6, AGGF1P10,
OR6C75, RP11-588F10.1, VTI1BP3, FAM197Y8, RP11-1057N3.2, DEFB110, POTEG, VDAC2P2, KYNUP1, C19orf67, DUX4L32, OR6Y1, PGK2, RP11-368M16.7, CCL21, AC079325.5, KRT18P21, RP11-170L9.1, ICE2P1, RPL39P31, RP1-153P14.3, COX6B1P5, TXNL1P1, NEPNP, RP3-369A17.6,
UBE2NP1, SLC25A3P1, RP11-410C4.2, ATXN3L, PSG7, RP11-267C16.2, RP11-126M14.1, UGT2B26P, RP11-294C11.7, KRT8P29, MRPL35P1, EIF4EP4, OR2AF1P, MRPL3P1, RPS6P2, TERF1P2, TACC1P1, NDUFA5P3, SMIM17, CTD-2119L1.1, HMGN3P1, CKS1BP5, RP11-342F21.1, NRBF2P1, UBTFL1,
OR5BJ1P, MT1H, OFD1P3Y, FNDC7, AC019185.3, TRIM51FP, RFC3P1, IFNWP4, OR4N2, EFL1P2, SAGE1, PRR30, FAM197Y2, ZNF705CP, MARK2P10, RP11-68L18.2, RP11-219H23.2, RP11-339D20.1, HMGB1P36, RPL5P26, OR2AT4, RP11-452D12.1, RP11-609L3.1, ABHD17AP6, RP11-640I15.2,
GBP7, RP11-419N10.6, HNRNPKP5, HSPA8P13, IMPG1, ATP5MGP5, KRT18P39, RBMY2TP, BIN2P2, RP11-51L5.4, RP11-893G17.4, LA16C-60G3.5, RP11-642E20.2, OR2V1, RP11-166J22.1, ZNF101P1, EEF1DP6, RP11-147I11.1, AC139085.2, TBX10, RP11-1060J15.5, OR5AL2P, RP11-339A7.1, C11orf98P1, AC073264.6,
MTHFD2P7, RP11-529H22.1, IGHVII-44-2, RP11-62H7.3, RP4-552O12.1, AC026954.6, MT1E, AC007568.1, LYZL1, AE000661.36, RP4-714D9.4, PXT1, RPL7P16, TSPY11P, OR8G1, AC008914.1, MT1G, RP11-795A2.2, CDH20, KARS1P3, RP11-98H4.1, VN1R36P, HMGB1P18, RP11-273P3.1, CTD-2134P3.2,
RP11-529A4.5, GOLGA6B, RP11-632K20.6, OR51A6P, RP11-23J18.1, TGM4, RP11-216M21.9, NPM1P11, YBX1P6, RPL36AP45, RPS24P18, ELL2P3, TMEM247, CTD-2314B22.2, TRIM53BP, RP11-189G24.2, OR8B12, C2orf66, ALDH7A1P3, FRG2LP, DUX4L10, DUX4L11, DUX4L14, DUX4L15, AC018634.9

Transcription factor: ASCL3 (achaete-scute family bHLH transcription factor 3)
